PMC5434854 F1
Homo sapiens, Enrichr library PFOCR Pathways 2023

Study: PMC5434854
Set type: genes read from a pathway figure of a published paper
Resource: https://pfocr.wikipathways.org/

Genes (13):
- ATF1 (activating transcription factor 1)
- ATF1-PS
- CAT (catalase)
- CDK8 (cyclin dependent kinase 8)
- CREB1 (cAMP responsive element binding protein 1)
- CREB3 (cAMP responsive element binding protein 3)
- DEDD (death effector domain containing)
- H3-4 (H3.4 histone, cluster member)
- ID4 (inhibitor of DNA binding 4)
- JUN (Jun proto-oncogene, AP-1 transcription factor subunit)
- NCK2 (NCK adaptor protein 2)
- RPS3 (ribosomal protein S3)
- TAF1 (TATA-box binding protein associated factor 1)
